Cornelia de Lange syndrome
Xenopus tropicalis, Alliance of Genome Resources disease annotations

A syndrome that is characterized by slow growth before and after birth, intellectual disability that is usually severe to profound, skeletal abnormalities involving the arms and hands, and distinctive facial features.

Identifier: DOID:11725
Synonyms: BDLS; Brachmann De Lange syndrome; CDL; CDLS; de Lange's syndrome; de Lange syndrome
Parent terms: is a monogenic disease; is a chromosomal disease; is a intellectual disability; is a syndrome; is a Multiple Abnormalities
Child terms with annotated genes: Cornelia de Lange syndrome 6 (1); Cornelia de Lange syndrome 1 (1); Cornelia de Lange syndrome 2 (2); Cornelia de Lange syndrome 3 (1); Cornelia de Lange syndrome 4 (1); Cornelia de Lange syndrome 5 (1)
Evidence codes: IEA electronic annotation

Associated genes (7):
- smc1a (structural maintenance of chromosomes 1A): implicated via orthology, IEA based on smc1al (Dre)
- hdac8 (histone deacetylase 8): implicated via orthology, IEA based on hdac8 (Dre)
- pds5a (PDS5 cohesin associated factor A): implicated via orthology, IEA based on Pds5a (Mmu)
- mau2 (MAU2, sister chromatid cohesion factor): implicated via orthology, IEA based on MAU2 (Hsa)
- nipbl (NIPBL, cohesin loading factor): implicated via orthology, IEA based on NIPBL (Hsa), Nipped-B (Dme), nipblb (Dre); IEA based on NIPBL (Hsa)
- smc3 (structural maintenance of chromosomes 3): implicated via orthology, IEA based on smc3 (Dre)
- rad21 (RAD21 cohesin complex component): implicated via orthology, IEA based on MCD1 (Sce), rad21a (Dre)

Further genes annotated to more specific terms (2):
- brd4 (bromodomain containing 4)
- smc1b (structural maintenance of chromosomes 1B)
